# mmu-miR-291a-3p

Organism: Mus musculus
Source: miRecords validated targets

Validated targets (1):
- Dkk-1: PMID 19628328
